COMPARTMENTS Curated Protein Localization Evidence Scores
Organism: Homo sapiens
Source: Harmonizome
protein subcellular localization evidence scores by manual literature curation

SDCBP (interleukin-5 receptor complex; A protein complex that binds interleukin-3; comprises an alpha and a beta subunit. The alpha chain is specific to the interleukin-5 receptor, whereas the beta chain is shared with the receptors for granulocyte-macrophage colony-stimulating factor and interleukin-3. (Gene Ontology, GO_0005895))
GHR (growth hormone receptor complex; A receptor complex that consists of two identical subunits and binds growth hormone. (Gene Ontology, GO_0070195))
GABBR1, GABBR2 (g-protein coupled receptor heterodimeric complex; A protein complex that contains two G-protein coupled receptors (GPCRs) of different subtypes. Formation of a GPCR heterodimer may alter the functional property of the GPCR. (Gene Ontology, GO_0038039))
IL12RB1 (interleukin-12 receptor complex; A protein complex that binds interleukin-12; comprises a beta1 and a beta2 subunit. (Gene Ontology, GO_0042022))
PSMD4 (proteasome regulatory particle, base subcomplex; The subcomplex of the proteasome regulatory particle that directly associates with the proteasome core complex. (Gene Ontology, GO_0008540))
GRM1, GABBR1, GABBR2 (g-protein coupled receptor dimeric complex; A protein complex that contains two G-protein coupled receptors. (Gene Ontology, GO_0038037))
IL10RB, IFNLR1, IFNL1 (interleukin-28 receptor complex; A protein complex that binds interleukin-28 and interleukin-29. Composed of two subunits, IL-28R alpha and IL-10R beta. (Gene Ontology, GO_0032002))
CD247, PTPN6, CD3D, CD3E, CD3G (alpha-beta t cell receptor complex; A T cell receptor complex in which the TCR heterodimer comprises alpha and beta chains, associated with the CD3 complex; recognizes a complex consisting of an antigen-derived peptide bound to a class I or class II MHC protein. (Gene Ontology, GO_0042105))
TLR2, TLR6 (toll-like receptor 2-toll-like receptor 6 protein complex; A heterodimeric protein complex containing Toll-like receptor 2 (TLR2) and Toll-like receptor 6 (TLR6). (Gene Ontology, GO_0035355))
ENG, TGFBR2, TGFBR1 (transforming growth factor beta receptor homodimeric complex; A homodimeric receptor complex that consists of two TGF-beta receptor monomers. (Gene Ontology, GO_0070022))
SRP9P1, SRP9, SRPRA, RP9 (signal recognition particle receptor complex; A transmembrane heterodimeric protein located in the membrane of the rough endoplasmic reticulum. Both subunits contain GTPase domains with which signal recognition particle interacts. In the presence of GTP and SRP receptor, SRP is released from the ribosome-nascent chain complex. (Gene Ontology, GO_0005785))
FCER1G, MS4A2 (fc receptor complex; A protein complex composed of a subunit or subunits capable of binding the Fc portion of an immunoglobulin with additional signaling components. The complex functions as a receptor for immunoglobulin. (Gene Ontology, GO_0032997))
IL6ST, IL6R, IL6 (interleukin-6 receptor complex; A hexameric protein complex consisting of two molecules each of interleukin-6, interleukin-6 receptor alpha chain, and gp-130. (Gene Ontology, GO_0005896))
ACVR1, ACVR1C (activin receptor complex; A protein complex that acts as an activin receptor. Heterodimeric activin receptors, comprising one Type I activin receptor and one Type II receptor polypeptide, and heterotrimeric receptors have been observed. (Gene Ontology, GO_0048179))
TOLLIP (interleukin-18 receptor complex; A protein complex that binds interleukin-18; comprises an alpha and a beta subunit. (Gene Ontology, GO_0045092))
GRM1, GABBR1, GABBR2 (g-protein coupled receptor complex; A protein complex that contains G-protein coupled receptors. (Gene Ontology, GO_0097648))
OSM, OSMR, IL6ST (oncostatin-m receptor complex; A heterodimeric receptor for the cytokine oncostatin-M (OSM). In humans the receptor complex is made up of the gene products gp130 and OSMR-beta. (Gene Ontology, GO_0005900))
GRM1 (g-protein coupled receptor homodimeric complex; A protein complex that contains two G-protein coupled receptors (GPCRs) of the same subtype. Formation of a GPCR homodimer may be important for the transport of newly formed receptors to the cell surface, and the function of the receptor. (Gene Ontology, GO_0038038))
FCER1G, MS4A2 (fc-epsilon receptor i complex; A protein complex composed of an Fc-epsilon RI alpha chain and an Fc-epsilon RI gamma chain dimer with or without an Fc-episilon RI beta chain and additional signaling components. The complex functions primarily as an activating receptor for IgE. (Gene Ontology, GO_0032998))
AHR (aryl hydrocarbon receptor complex; A protein complex that acts as an aryl hydrocarbon (Ah) receptor. Cytosolic and nuclear Ah receptor complexes have different subunit composition, but both contain the ligand-binding subunit AhR. (Gene Ontology, GO_0034751))
TLR2, TLR1 (toll-like receptor 1-toll-like receptor 2 protein complex; A heterodimeric protein complex containing Toll-like receptor 1 (TLR1) and Toll-like receptor 2 (TLR2). (Gene Ontology, GO_0035354))
LY96, TLR4, HSPD1 (lipopolysaccharide receptor complex; A multiprotein complex that consists of at least three proteins, CD14, TLR4, and MD-2, each of which is glycosylated and which functions as a lipopolysaccharide (LPS) receptor that primes the innate immune response against bacterial pathogens. (Gene Ontology, GO_0046696))
INSR, IRS1 (insulin receptor complex; A disulfide-bonded, heterotetrameric receptor complex. The alpha chains are entirely extracellular, while each beta chain has one transmembrane domain. The ligand binds to the alpha subunit extracellular domain and the kinase is associated with the beta subunit intracellular domain. (Gene Ontology, GO_0005899))
PSMD14 (proteasome regulatory particle, lid subcomplex; The subcomplex of the proteasome regulatory particle that forms the peripheral lid, which is added on top of the base subcomplex. (Gene Ontology, GO_0008541))
IL23R, IL12RB1 (interleukin-23 receptor complex; A protein complex that binds interleukin-23. The complex comprises two subunits, including the same beta subunit found in the interleukin-12 receptor. (Gene Ontology, GO_0072536))
LARP4B, ABCF1, RPL7A, NUFIP2, NR0B1 (polysomal ribosome; A ribosome bound to mRNA that forms part of a polysome. (Gene Ontology, GO_0042788))
ITGA3, ITGB1, NOX1, FAP, DPP4 (invadopodium membrane; The portion of the plasma membrane surrounding an invadopodium. (Gene Ontology, GO_0071438))
NCAPH, NCAPG, SMC4, NCAPD2, NCAPD3, SMC2 (condensin complex; A multisubunit protein complex that plays a central role in chromosome condensation. (Gene Ontology, GO_0000796))
SNRNP200, PRPF8, PRPF6, SNRNP40, DDX23, CD2BP2 (u5 snrnp; A ribonucleoprotein complex that contains small nuclear RNA U5. (Gene Ontology, GO_0005682))
ATP5PB, ATP5PF, ATP5ME, ATP5PD, MT-ATP8, ATP5MG (mitochondrial proton-transporting atp synthase complex, coupling factor f(o); All non-F1 subunits of the mitochondrial hydrogen-transporting ATP synthase, including integral and peripheral mitochondrial inner membrane proteins. (Gene Ontology, GO_0000276))
